# cytochrome c-heme linkage

Organism: Mus musculus
Source: Gene Ontology annotations
Aspect: biological process
Evidence codes: ISO sequence orthology

The linkage of cytochromes and other heme proteins to heme.

Genes annotated directly (1):
- Hccs (holocytochrome c synthetase): involved in, ISO

Identifier: GO:0018063
Synonyms: cytochrome c-haem linkage
Parent terms: is a protein-heme linkage; is a cytochrome complex assembly
